EHF (ETS homologous factor)
Homo sapiens, ChEA3, ARCHS4 co-expression library

Content: the 300 genes whose expression follows the factor's most closely across public RNA-seq samples

Co-expressed genes (300):
KLF5, SERPINB3, MPZL2, ATP12A, ELF3, GRHL2, SLPI, RAB25, NHSL3, PPL, SCEL, SLC44A4, SCNN1A, CDH1, ATP2C2, SPINT1, TRIM29, CLDN7, GJB2, ST14, ATP8B1, DSP, GALNT3, DSG2, IRF6,
FER1L6, MYO5B, CTNND1, PERP, ST6GALNAC1, NECTIN4, CDS1, AQP3, ESRP1, POF1B, PKP3, B3GNT3, FXYD3, TMPRSS2, DSC2, F11R, TGM1, JUP, SHROOM3, KRT19, FUT3, SERPINB13, CDC42BPG, TSPAN1, KIAA1217,
CXCL17, ARHGEF5, AQP5, ALS2CL, NET1, ARHGEF34P, ALDH1A3, ADGRF1, CAST, STEAP2, BAIAP2L1, MUC1, SDC4, WFDC2, TJP3, ERBB3, PRSS22, TFCP2L1, MUC20, DSG3, TMEM45B, CPD, PLEKHS1, ABHD2, MAOA,
PIGR, MAL2, CWH43, RBM47, SPINK5, CMTM4, DUOXA1, TMPRSS4, CLCA2, GRHL3, SERPINB5, ABCA12, MST1R, KIAA1671, ESRP2, TMC4, FGFBP1, EVPL, FOLH1, NKX3-1, BICDL2, SERINC2, SLK, CDC50B, CBLC,
PRSS8, S100P, EPN3, PAX9, FOXA1, GJB3, ITGA2, PROM2, SGMS2, TNFRSF21, SACK1H, CGN, IL20RB, CYP4B1, KRT23, MYH14, TP63, AGR2, ANXA8, CNOT12, GJB5, EPS8L1, NECTIN1, RIPK4, CASZ1,
GPR87, ARHGEF37, MALL, SOWAHB, ITGB6, CELSR1, MYO1D, SCNN1B, PCDH1, CSTA, EPS8L2, CDCP1, DSC3, SDR16C5, PTPRF, TMPRSS11D, ARFGEF3, FAM216B, CD2AP, AGR3, ZBTB7C, SACK1B, ALCAM, LRP11, SGPP2,
KRT6A, BPIFA1, FZD6, MYO5C, GRHL1, GPRC5A, SLC34A2, PRR15L, FAM3D, ARHGAP32, FLNB, CERS3, WWC1, DUOX1, CTNNA1, CLDN8, CLMN, CAPN2, SDCBP2, CLCA4, ANXA8L1, SPRR2A, TM9SF3, ELMO3, LMO7,
PTPN3, A2ML1, IL36RN, LCN2, EZR, MUC4, CYP4X1, KLK10, CANT1, SLC12A2, LAMB3, SEMA4B, MYO6, CYB561, MYOF, SPINT2, CD9, DHRS9, SERPINB4, TC2N, PADI1, EPCAM, CYP2B7P, DNAH5, AP1M2,
CEACAM6, SCGB3A1, ZNF664, LYPD3, NDRG1, RHCG, PLS1, CD46, CRYBG1, ADGRF4, MSMB, CDH3, SLC9A2, IVL, SORD, MUC16, TGFA, LSR, TWF1, ZNF750, GOLM1, LRRC31, ACACA, PLXNB2, NCCRP1,
CDH26, EPB41L4B, TTC9, TANC1, EPHA2, SERPINB11, TMEM184A, KRT4, RAPGEFL1, PTPRK, SPATA18, CORO2A, TJP1, GJB4, TMEM54, CKMT1A, ITGA6, MAP7, MYO1B, KLK13, TSPAN8, DNAH3, RHPN2, CEACAM5, GBP6,
RNF39, TGM3, COL17A1, DDR1, BMAL2, CDHR3, PKP1, KRT78, PATJ, RAB11FIP1, CFB, PLEKHA7, CCDC17, CD24, FAM120A, DNAH12, MFSD6, DTHD1, ITPKC, MPP7, ATP1A1, CFAP70, UBXN10, TJP2, DLG3,
ADH7, LRBA, CLDN1, AZGP1, PLA2G4F, ITPR3, SPRR2D, MUC15, MISP, CHST9, ZDHHC5, GCLC, SELENBP1, ITGB4, KRT7, SNTN, KRT16, GIPC1, TMPRSS11E, CFAP43, PRR15, GOLGB1, CAPN1, ALDH3A2, TACSTD2
